hawkinsinuria
Danio rerio, Alliance of Genome Resources disease annotations

An amino acid metabolic disorder characterized by a defect in tyrosine metabolism with transient metabolic acidosis and tyrosinemia that improves with a phenylalanine and tyrosine restricted diet and presence of the hawksin metabolite in the urine throughout life that has material basis in heterozygous mutation in HPD on chromosome 12q24.31.

Identifier: DOID:0111362
Synonyms: 4-alpha-hydroxyphenylpyruvate hydroxylase deficiency; 4-HPPD deficiency; 4-hydroxyphenylpyruvic acid dioxygenase deficiency
Parent terms: is a autosomal dominant disease; is a tyrosinemia
Evidence codes: IEA electronic annotation

Associated genes (2):
- hpda (4-hydroxyphenylpyruvate dioxygenase a): implicated via orthology, IEA based on HPD (Hsa)
- hpdb (4-hydroxyphenylpyruvate dioxygenase b): implicated via orthology, IEA based on HPD (Hsa)
